Organism: Homo sapiens
Source: Harmonizome dataset CTD Gene-Disease Associations
Set type: disease
Association: gene-disease associations by manual literature curation
Measurement: association by literature curation

Genes (13):
CYP2F1, EPHX1, PALLD, NR5A1, GSTP1, NINJ1, GATA2, KRT17, ETS2, E2F8, MYB, UBC, UGCG

Gene set: Spermatocele
Link: http://ctdbase.org/detail.go?type=disease&acc=MESH:D013088
